microRNA set: clustering of voltage-gated potassium channels (GO:0045163)
Species: Mus musculus
Database: miEAA, GO Annotations indirect mature

microRNAs (52):
mmu-let-7b-5p, mmu-miR-105, mmu-miR-1195, mmu-miR-124-3p, mmu-miR-129-1-3p, mmu-miR-129-2-3p, mmu-miR-136-5p, mmu-miR-139-5p, mmu-miR-150-5p, mmu-miR-1843b-5p, mmu-miR-1894-3p, mmu-miR-1896, mmu-miR-26a-5p, mmu-miR-291a-3p, mmu-miR-294-3p, mmu-miR-295-3p, mmu-miR-302a-3p, mmu-miR-302b-3p, mmu-miR-302d-3p, mmu-miR-3064-5p, mmu-miR-3082-5p, mmu-miR-3085-3p, mmu-miR-3089-5p, mmu-miR-3108-5p, mmu-miR-3110-3p,
mmu-miR-327, mmu-miR-329-3p, mmu-miR-340-5p, mmu-miR-34b-5p, mmu-miR-362-3p, mmu-miR-382-5p, mmu-miR-425-5p, mmu-miR-466f-3p, mmu-miR-466i-3p, mmu-miR-466q, mmu-miR-467f, mmu-miR-5127, mmu-miR-5135, mmu-miR-532-3p, mmu-miR-539-5p, mmu-miR-665-3p, mmu-miR-669c-3p, mmu-miR-7018-3p, mmu-miR-7023-3p, mmu-miR-706, mmu-miR-7068-3p, mmu-miR-743a-3p, mmu-miR-743b-3p, mmu-miR-758-3p, mmu-miR-759,
mmu-miR-764-3p, mmu-miR-804
